Organism: Mus musculus
Source: Alliance of Genome Resources disease annotations
Evidence codes: IEA electronic annotation

Associated genes (1):
- Kat6a (K(lysine) acetyltransferase 6A): implicated via orthology, IEA based on KAT6A (Hsa)

Disease: Arboleda-Tham syndrome
An autosomal dominant intellectual developmental disorder that has material basis in an autosomal dominant mutation of the KAT6A gene on chromosome 8p11.21.
Identifier: DOID:0070062
Synonyms: ARTHS; autosomal dominant intellectual disability-craniofacial anomalies-cardiac defects syndrome; autosomal dominant mental retardation 32; autosomal dominant non-syndromic intellectual disability 32; KAT6A-RELATED CONDITION; KAT6A-RELATED DISORDERS
Parent terms: is a autosomal dominant intellectual developmental disorder; is a microcephaly; is a syndrome; is a Multiple Abnormalities; is a Developmental Disabilities
